# negative regulation of neurotransmitter secretion (GO:0046929)

Organism: Mus musculus
Source: miEAA, GO Annotations indirect mature

microRNAs (19):
- mmu-miR-15a-5p
- mmu-miR-9-5p
- mmu-miR-541-5p
- mmu-miR-149-5p
- mmu-let-7b-5p
- mmu-miR-128-3p
- mmu-miR-223-3p
- mmu-miR-30e-5p
- mmu-miR-24-3p
- mmu-miR-26a-5p
- mmu-miR-7b-5p
- mmu-miR-692
- mmu-miR-758-3p
- mmu-miR-34b-5p
- mmu-miR-17-5p
- mmu-miR-137-3p
- mmu-miR-425-5p
- mmu-miR-103-3p
- mmu-miR-301b-3p
